# PMC9724253-12920 2022 1407 MOESM1 ESM.pdf-68-NFIA NFIA

Organism: Homo sapiens
Source: Enrichr library Rummagene transcription factors
Set type: gene sets mined from supplementary tables of open-access papers
Resource: https://rummagene.com/

Genes (28):
- AP2A1 (adaptor related protein complex 2 subunit alpha 1)
- CERS4 (ceramide synthase 4)
- CTSK (cathepsin K)
- EFR3A (EFR3 homolog A)
- ETFBKMT (electron transfer flavoprotein subunit beta lysine methyltransferase)
- FAM168B (family with sequence similarity 168 member B)
- GNGT1 (G protein subunit gamma transducin 1)
- GPR65 (G protein-coupled receptor 65)
- KNDC1 (kinase non-catalytic C-lobe domain containing 1)
- KRT35 (keratin 35)
- LRRC8D (leucine rich repeat containing 8 VRAC subunit D)
- MN1 (MN1 proto-oncogene, transcriptional regulator)
- MYCN (MYCN proto-oncogene, bHLH transcription factor)
- NDUFAB1 (NADH:ubiquinone oxidoreductase subunit AB1)
- NKD1 (NKD inhibitor of Wnt signaling pathway 1)
- OR5P3 (olfactory receptor family 5 subfamily P member 3)
- PEX19 (peroxisomal biogenesis factor 19)
- PLA2G4D (phospholipase A2 group IVD)
- PPP1R14C (protein phosphatase 1 regulatory inhibitor subunit 14C)
- SH2D2A (SH2 domain containing 2A)
- SLC52A1 (solute carrier family 52 member 1)
- SLC52A2 (solute carrier family 52 member 2)
- SQOR (sulfide quinone oxidoreductase)
- TMCC2 (transmembrane and coiled-coil domain family 2)
- TPRN (taperin)
- VAMP2 (vesicle associated membrane protein 2)
- WDR76 (WD repeat domain 76)
- ZNF395 (zinc finger protein 395)

Study: PMC9724253
